Gene set: Gilbert Disease (disorder)
Species: Homo sapiens
Database: Enrichr library DisGeNET
Set type: genes associated with a disease
Resource: https://www.disgenet.org

Genes (31):
NT5C2, UGT1A, ABCC2, DPYD, UGT1A4, NT5C3A, DHDDS, IBSP, UGT1A8, NAT2, UGT1A7, GPT, UGT1A3, HLA-DRB1, NT5E, IL6, CHPT1, SEC23B, G6PD, SLC35A2, CNDP2, UGT1A9, UGT1A6, HFE, UROD,
ABO, UGT1A1, UGT1A5, IL1B, RBM45, UGT1A10
